Organism: Homo sapiens
Source: ChEA3 tissue library, brain
Content: genes co-expressed with the factor in samples of this tissue

Co-expressed genes (300):
RP11-241F15.10, CNOT7P2, RP3-468K18.7, POLE3, RP11-401L13.4, CRLS1, MIX23P5, NDUFAF4, WDR89, PFN1P4, RP11-615J4.4, MTATP6P3, AC079781.7, KRTAP13-1, RP11-549A6.1, MLH3, RP11-807E13.2, USP26, RP11-578O24.2, RPL31P61, NDUFB5, SMIM14, RP11-131O15.2, CTD-2285G11.1, CELP,
PSPC1P2, SLC35A1, VDAC1P4, BEND3P3, PGCKA1, CTD-2561J22.1, GOLGA4, RP11-149F8.3, CALM2, UNC93B2, ACTBP6, CH17-39B16.1, GPN1, BTF3L4P2, GSTM2P1, SLC27A3, TPMTP1, AF186192.5, RP11-157D18.2, ARHGAP19-SLIT1, MTF1, BOD1L1, RP11-402G3.3, FAM231D, GOLPH3L,
AGAP10P, RP3-407E4.4, SPAAR, CTD-2540L5.9, COPS8P2, NBEAP3, ARPC5, RP11-49C9.2, SEC22B, CEP295NL, TMEM52B, AK6, MORF4L1, SYCP1, RP4-675G8.3, HMGN5, SACK1C, PLGLB1, SRP14, MTERF1, SMIM30, LILRB5, SKIC3, DUTP2, ARMCX7P,
GUSBP4, OR51E2, KTI12, COX7B, PPP1R2, RPL30P10, DYNLL1, AGAP7P, CEACAM20, RP11-32B5.2, SAT1, CCDC59, RP3-363L9.1, RAET1L, RP4-609E1.2, ARL6IP5, COA3, TUBAP4, AC243687.1, COX6A1, GUSBP2, SERP2, SNRPG, UBE2V2, DFFA,
IGLL5, STX17, CSNK1A1, DUTP4, RP11-351O2.2, RP1-172N19.1, KRT18P1, FAM25A, DIAPH3, RPSAP42, LGALS9DP, OR3A3, SULT1C2, RPS2P39, RP11-203I2.2, NRXN3, ZMYM1, RP11-402D21.3, UGT2A3, IFI27L2, FER1L5, DCUN1D5, LY6G6F, RP5-944M2.4, CTD-3214H19.12,
SLC71A2, RP11-192I24.1, TRIM45, RP11-69H7.2, HJURP, UQCC3, RP11-100G15.10, DPYS, RP11-73B2.6, MRPS10, CTD-2547E10.6, UGT2B17, RP11-215A19.2, PSMB6, TMTC1, C3orf85, CTSLP2, RP11-506K19.1, RP11-864I4.1, GUSBP1, APOF, RP11-403I13.9, EXOSC5, SAA2-SAA4, RPL12P5,
CCDC166, ASPHD2, SRBD1, ADH5, RP11-621H8.2, CDK7P1, C1orf56, ZNF501, UROD, AC009237.17, AC009238.7, MTND5P20, MRPL3, RP11-146B14.1, RP11-209D20.2, BAG4, RP11-588H23.5, RHCG, BEX3, BORCS7, RP11-403I13.4, UBE2V2P2, RP4-800O15.3, BUB3, RP11-395C17.1,
LHB, VDAC3, GCA, RP11-788A1.1, POLR1C, FAM110C, RP11-369J21.13, TMEM222, PRR4, RPL34P23, LY6D, HMGN2P19, CYCSP28, SNAPC5P1, NSUN4, EDEM1, NIPAL1, UBA6, ATP5PB, OOSP1, IGHG4, PSMA6, RP11-989E6.13, USP43, AC055876.1,
MBL3P, RP5-937E21.8, TP53TG3D, FAM20B, SOS1, RP5-874C20.7, KRT13, RP11-672F9.1, PCDHA14, PAIP2, VCX, RNASE3, NAIF1, MYL12B, TAF9, NUP37, MICOS10, RP11-885B4.2, DUXAP8, SRPK2P1, GS1-124K5.2, HAP1, C11orf97, RPL35P6, RP11-883G10.1,
PVALEF, PSMD14, ZPR1P1, RPL26P37, PSMD11, RP11-382B18.5, NPY, FAM3B, AC005086.1, KCNG2, HINFP, TMEM220, ORC5, KLK8, CD177P1, AC007559.1, ABHD13, STIL, BMS1P19, SLC48A1, ATOX1, PSMB5, PALM3, ING3, PROM1,
OR2H2, RPL23AP1, RP11-444J21.2, PEBP1P1, RP1-73A14.1, XXBAC-BPG181B23.6, FTLP10, RP11-79L9.2, SPAG16, GTF2A2, IFITM4P, REG3A, IGHG2, ECT2, ALPI, RPSAP35, MICOS13, VAMP5, POMP, RP11-307N16.6, COX16, ARF6, TSR3, STARD3NL, ZNF148,
NR0B1, VPS11, MOB4, SLC38A3, ZNF971P, CCDC179, RNASE2, EMC7, ZNF322, AC007899.3, GLUD1P6, UMPS, CD48, NDUFB10, GSG1, KCNJ13, RP11-500M8.6, MTBP, GRPEL1, RP11-402P6.9, RP11-116B19.2, RP11-586D19.1, ZFAT, ZC3HAV1L, SETP12

Transcription factor: SNAPC5 (small nuclear RNA activating complex polypeptide 5)
